Kinase: SCYL1 (SCY1 like pseudokinase 1)
Species: Homo sapiens
Database: KEA3, STRING library
Content: functional partners from STRING

Associated proteins (343):
AKT1, RAN, COG6, STAT3, AP2M1, AP4B1, APP, NAT10, DPP9, FLT3, FIRRM, COPZ2, UBTF, MRI1, XRCC6, RGPD3, RANBP2, AKT2, COPB2, ACTL6A, COPE, DHX30, MIB2, CTR9, COPZ1,
TNP2, SMARCB1, GRK4, MAK, SYT1, RAB6A, PLK3, ARF4, PFDN6, MYC, XPO5, ARID1A, REL, GSPT1, RALGAPA1, STK38, WDR7, CUX1, DDB1, E2F1, GIPC1, EEF1A1, AP2A1, STX6, NRL,
SYT2, WDR45B, RHBDL3, ATP6V0A4, CD93, APLP1, ATP1B4, SEC22B, CDC7, PRAC1, MAP1B, NECAP2, PENK, PPP6R3, COPA, TRAPPC6B, HASPIN, AVIL, CFAP298, LRP4, NCALD, TMF1, STX16, MAN2A1, BRSK2,
ATP6V0A1, CDK6, NAP1L1, SMARCA2, XPO6, TOM1, SIK3, XAB2, TMEM53, RGPD6, TRAPPC6A, DNASE2B, PLK1, CSNK2A1, CHD1L, ARAF, ACAA2, WASHC4, AP1G1, ARF5, CRBN, KLHL2, ATP6V0D1, NUTF2, NCAM1,
YKT6, REXO1, COG3, COIL, MARS2, CSNK2A2, CWC27, RAB3GAP1, TP53, BLOC1S2, ATP6V0D2, SEC23A, NUP107, RELB, PRRC2C, JAKMIP3, KSR1, PDCD6, RGPD5, LMAN1, RPS6KA5, DOK1, SEC31A, DUSP23, CCDC47,
KLHL12, STK39, CLTC, SEC24C, ENTPD6, GORAB, ATP13A1, WASHC5, CSNK1D, ARFGAP1, ARFGAP3, STX5, APLP2, SCYL2, GBF1, SUPT5H, NCOA5, SERPINI1, GZMB, HEATR5B, SMARCE1, SEC31B, PDLIM7, ASF1B, STK26,
PIM1, EPN2, TERT, CLTA, WASHC2C, AP2S1, SNRPG, ASPG, NAP1L2, HRAS, STK25, EPS15, RALGAPB, EPS15L1, RGPD1, TEX14, REXO2, SMARCA4, PNCK, UBR3, SPTY2D1, SEC13, DNASE2, HBS1L, TNPO3,
YARS1, CDK1, COPB1, SMARCC1, GREB1, NUP98, RANGAP1, VPS4A, RELA, RGPD8, SLC18A3, EXOSC5, RGPD2, SRRM2, NAP1L6P, SLC35A1, TBCK, MAP1A, PLK5, FTCD, RING1, POLR3A, PLK2, RPRD1B, AP2A2,
GOLPH3, NAP1L5, PIK3R4, MAPK4, RERG, BRCA1, XPO1, TRPT1, ACVRL1, VPS45, TIA1, GRK5, ARID1B, TCIRG1, NAP1L4, STK38L, CNIH2, INPPL1, ATP6V0A2, COPG2, RNASEL, PEF1, KSR2, SCYL3, NEK7,
DAXX, E2F3, CTDSPL2, COG8, TRNT1, EXO5, NECAP1, LSG1, COPG1, REST, CCND1, SIK1, AP2B1, PDPK1, ARF1, AP1B1, SPG11, ARCN1, A1BG-AS1, SEC23B, OXSR1, TTK, JAK3, ACAT2, TBC1D31,
RUNX3, XPO7, POLR2F, IGHMBP2, BCL3, RAB1A, SMARCC2, AGPAT3, GOLGA6L2, ERBB4, AAK1, ZBTB7B, ITGB3BP, SF3A2, AIDA, CTCF, RANBP1, ECI2, MAP1S, PACS1, MOK, CLTCL1, AGFG1, EGFR, SYVN1,
DNAJC6, XPOT, RICTOR, MDM2, RANBP17, TGS1, FAM222A, ACTR1B, SEC23IP, TMED7, INTS4, PIKFYVE, RCHY1, RPRD1A, EZH2, POLA2, RHBDL1, SPIN1, SEC24B, CILK1, PI4KB, ERN1, PSMD5, TNFRSF8, CRY2,
PRDM11, AIMP1, ASF1A, ERN2, P4HA2, ARFGAP2, EPHB1, AP1S1, TMED3, ANXA5, NAP1L3, SEC24A, CLTB, ATP6V1A, MCRS1, IKBKB, SEC24D, SYNRG, GLYATL1, DIPK2A, VAC14, SAR1A, UBQLN2, CCNF, AURKA,
RPAP2, ZW10, CSNK2A3, MARS1, PPP6R2, SNAPC1, ANK1, GCC2, ERBB3, AFTPH, EEF1A2, SGIP1, ADCK2, SFTPA2, UCKL1, AP1G2, RGPD4, GLIS2
